Organism: Homo sapiens
Source: GTRD 20.06 (part 2 of 7)
Method: at least one ChIP-seq meta-cluster of the factor in the promoter, -1000 to +100 bp from the transcription start site

Bound genes, continued:
DNAAF5, ENSG00000243680, ENSG00000279269, ENSG00000274721, ENSG00000224067, AC108449.1, METTL4, ZHX1-C8orf76, ENSG00000280117, ENSG00000271013, MIR5191, KLKB1, ENSG00000277941, ZNF790, AK6, LETMD1, AC009955.2, RBAK-RBAKDN, TGFA, RCE1, GTPBP2, CNBD2, COBL, FAM110A, LOC102723896,
RRAS, ENSG00000280310, MTIF3, AC002472.1, SLC9A6, TUBAP11, BCR, GALNT3, ENSG00000278962, C9orf43, AC114271.1, ERAL1, CYP2A13, IL2RB, LOC112268411, ARAF, RNU4-51P, ENSG00000254673, UFSP1, FAT2, ENSG00000260602, ARL5A, NSMCE1, RNU6-737P, MTND4P12,
MET, REPS2, RNA5S13, ENSG00000265469, KRT8P22, RNU6-43P, ENSG00000233713, PYROXD2, HERC2P3, STK40, C1orf167, AP2S1, RIOX2, ENSG00000248626, CC2D1A, CRYM, PDXDC1, ENSG00000280222, RANBP6, AC079790.1, SLC39A3, ZBED5, ZNF571, AC008735.2, RN7SL457P,
AC012508.1, AKT1S1, ENSG00000269737, NR2F6, RHOH, CSF3R, ENSG00000280212, LINC01558, ENSG00000257512, CASR, DENND4C, ENSG00000249019, AL391869.1, ZNF143, KRTAP17-1, MNT, AC008659.1, AC024028.1, CTRC, AGO3, MBTD1, CTLA4, RHOXF1P1, ELOVL1, LPA,
TSNAXIP1, ENSG00000229468, CR786580.1, PGLYRP4, ZNF540, FER1L4, DGKA, MTCL3, ENSG00000265136, ENSG00000260992, DLGAP2, TBL1X, ENSG00000226330, MSMO1, SLC7A8, CHST15, LNX1-AS1, FBXO27, SLC29A1, ENSG00000262633, ANKRD17, ODAD1, RAB44, SNORD116-24, ENSG00000175170,
ADRM1, ALCAM, RUBCN, IDH1, LDHB, SLC5A9, MAGI2, SPATA4, ZMYND12, ROCK1P1, CCDC140, SMTN, AP001437.1, ENSG00000216813, ENSG00000270799, TXNDC5, STARD4-AS1, IL1B, NQO1, RPL10P2, PARP8, AL031985.3, ENSG00000254455, SYNJ2-IT1, PPP3CB,
PDE7B, RPS26P45, AC006017.1, TRPC7-AS1, ENSG00000181135, FASTKD1, TCEA3, ENSG00000277492, ENSG00000271264, ENSG00000151611, WDR81, AQP4-AS1, ZNF136, MST1, INTS12, DLX6, AC090948.2, ENSG00000105988, ENSG00000218772, ENSG00000004866, PRUNE1, UBXN6, IPO4, TCL1A, RPL31P2,
RPS7P4, LOC400748, AC080078.1, MYMK, KBTBD2, SENP7, RPL32P26, SIGLEC6, ENSG00000189002, ENSG00000277782, RBM33-DT, SLC2A9, PRMT7, DOC2A, LINC01888, ENSG00000272387, CASC18, ZNF679, EHBP1-AS1, AC233701.1, GTSF1, AMBRA1, SULT1C2, AL450344.1, SERINC2,
ZSCAN31, KIAA1328P1, ENSG00000229988, ENSG00000249572, MIR6876, RPS24, BBS9, PDCD5, WARS2, TBCK, EXOSC5, BROX, WDR91, ENSG00000263405, EIF3H, HMGCS1P1, PHF1, BUB1B, RASD1, ENSG00000280188, SUCLA2, ENSG00000230258, ARMC6, RNA5SP115, FGF9,
AC073655.2, GK3, SMAD5, ACKR1, DISC1, OLMALINC, MELTF-AS1, PRMT5, IGLC3, NFKBIA, CRTC3-AS1, ENSG00000242358, ENSG00000278638, FRS2, DMXL2, SLC6A2, AATF, RMND5B, CCDC28B, MSH5, TMEM209, SMYD3, AC068533.3, ITGB8, CTNND1,
AC005606.2, RPS17P3, SNTB1, EFHC1, LINC01162, CCL3-AS1, C1orf162, INTU, ARNT2, SUN5, TENT4B, ZNF395, CFAP97D2, IK, STK35, GNG10, DGKB, OR2L6P, AC018521.2, GAS1RR, DNAJB12, NDUFV1-DT, TNNI3, ENSG00000279358, STAT6,
ENSG00000259239, SHROOM1, TEX36-AS1, ZNF627, OR6C65, LINC00619, ENSG00000255200, DAZAP1, LINC03057, C15orf61, ENSG00000238165, FERMT2, RNA5SP456, PENK, KCNS1, FAM162A, LOC317727, GARNL3, PHAF1, RANBP3L, ENSG00000197445, NATD1, UPF3A, MIR4262, HMGN1P33,
INCENP, MICOS13, SLX9, ENSG00000267418, ENSG00000279001, CALCR, AC091730.1, ABL2, SH3GLB2, ATN1, AP001429.1, RASAL3, ENSG00000238141, ACRBP, SPNS1, CNNM4, ENSG00000214826, PAK2, CTAGE1, RPL13AP16, PRELID3BP5, TRBJ1-3, IGLV3-6, ENSG00000279632, DLX1,
EHBP1, HMGN2, ENSG00000154874, ABTB3, ATXN7L1, ENSG00000234695, HSPA7, RPS28P5, ADM, KRTAP12-1, ENSG00000183674, RPS20P30, ENSG00000257327, MNAT1, POR, POLG, DACT3-AS1, GLIS2, ENSG00000249410, UBP1, STK4-DT, APOE, CCDC184, LCA5, PUS3,
ZZEF1, KRTAP5-7, NCSTN, ENSG00000201428, AC018529.1, ENSG00000275785, INPP4A, P2RX1, LYZL6, ACTG1, ENSG00000248977, PCID2, XPO6, AP001615.1, MBD6, SUB1, ENSG00000255838, RNVU1-31, CD36, ZNF839, AC026803.2, ARHGAP11B-DT, LUZP1, PAAF1, H2AC25,
FOXJ1, SRP14, GLYATL1, AARS1, AL031428.1, BKGD, AC008026.3, PRTFDC1, SCGB1D4, UCHL5, IGLV1-47, DLAT, SPATA20, RP9, ABCD3, ENSG00000256073, SFTPA2, SCAANT1, CD8B2, VMP1, DTD1, ENSG00000244036, AC092675.1, VMA21, RNU6-1196P,
ENSG00000185041, AFMID, ENSG00000256779, CLEC4D, ENSG00000176510, TYRO3, MIR1471, NAV1, IGFBP1, AFAP1, CLINT1, AL591926.5, MIR5188, PTTG1IP, MID1IP1, ANGPTL8, NLRP3, UROS, TERB1, MSH5-SAPCD1, NPR1, LINC03050, RPL17P9, DENND2A, TECPR1,
CCL2, NUDCD3, ENSG00000236018, ENSG00000219088, MAPKAPK3, HMGN1P31, LINC00174, LIPC, OR4G3P, ZDHHC20P1, LOC345471, RNU6-158P, TSHZ2, HDAC1, ENSG00000248422, ZNF280C, GULP1, MFN1, RN7SKP96, ENSG00000250350, ENSG00000241411, AC018685.2, LOC643381, ENSG00000248491, ENSG00000271600,
ENSG00000231516, MARCHF4, NRXN3, ZBTB14, UBE2O, TRBV5-5, TARBP2, TNFSF13B, CAP1, HSD11B1, OR7E28P, CMTM1, ENSG00000256044, MSANTD2-AS1, GNAI2, ADIRF, FRYL, ENSG00000279465, FANCD2, BCL2A1, MIR548XHG, MRPL30, SECISBP2L, SGK2, AC107214.2,
LOC124900637, RNA5SP101, YIPF4, AL109837.2, ENSG00000248926, ENSG00000251445, DUSP15, KCNIP1, ENSG00000253320, UACA, BCAS2, ENSG00000283253, ENTREP1, ENSG00000228360, MYL4, CCND3, SDSL, MTCO1P3, UQCC1, KLHL26, AGGF1P7, ZIK1, TMEM216, SNHG21, INVS,
CAMK2G, NADK2-AS1, ELFN2, FDX1, SV2A, ENSG00000213536, ENSG00000228348, PRKN, LINC00244, PSMB1, LDAH, ENSG00000244153, DNAJA4-DT, BCLAF3, LINC02135, TRBV3-1, AC092944.1, BORA, CWC22, CSRP3, CHIT1, AC093072.1, GATA1, CNOT4, MSH6,
AL009181.1, ENSG00000226389, AC137834.2, ZNF408, DDOST, CEP63, LYRM9, ENSG00000249020, AC005899.6, GTF3C2-AS2, ZNF518A, ATP6V0B, ENSG00000233918, FCGR3B, HINT2, AC024132.1, TMEM94, RECQL, ENSG00000219986, KIAA0586, ENSG00000265574, AP1G2, ENSG00000229593, AL031280.1, VCL,
RNU6-949P, SIN3A, FLT1P1, ENSG00000270927, AP001469.2, CDK5RAP1, AC242426.3, RPS8P9, PUS7, DDX39B, DOK6, USP40, ENSG00000215367, ENSG00000213830, PCNX1, LOC105371993, ZCCHC14, DOCK2, ECE2, LINC00567, MPDZ, CLEC3B, MIR634, ENSG00000270695, TTC39DP,
RN7SL744P, KNSTRN, ENSG00000275688, TUBB8P3, NUMA1, ARHGAP24, NCKAP1L, AC004946.2, AL049836.1, AC087894.2, FRAT2, SMC3, LCE3D, PDIA5, VEZT, RASAL2, AC022146.2, RPL30, POLR3E, RAB3D, ENSG00000275011, FOXR1, FTLP10, ENSG00000196096, MIR4258,
P2RY6, ENSG00000259923, WBP4, AC243571.2, MOBP, ENSG00000272834, MIR1207, AC018521.3, ANAPC15, AC035139.1, ENSG00000228044, FGB, POLR3G, DKK2, ENSG00000183909, ACTB, PIK3C2B, PPP1R13B, ABHD14A-ACY1, RPA1, CEP170, HEMK1, CDH18, AIMP2, SNX29,
SLC66A2P1, RPL26P4, ENSG00000261353, NRG2, ZNF736, EXOSC10, CLASP2, TPI1P2, ID4, RPS5P8, C6orf52, TAFAZZIN, ENSG00000268070, TOB2, MMP23B, CICP12, INPP5D, RN7SKP109, POLR1B, ATP2A1-AS1, BECN1, ACY1, PHF6, LINC01502, AL513327.1,
AGO2, LOC100128079, ENSG00000256594, ENSG00000232503, ENSG00000232750, ENSG00000259595, RPS20P31, SLC35B3, AC010999.1, LOC100288001, ENSG00000273961, AC009283.1, DNM1L, GFRA2, RNU6-1232P, ENSG00000261151, RAN, NOTO, AC040174.1, SRPK2P1, KRT18P9, SLC9A7P1, INHBA, TLR5, ENSG00000279092,
CRISP2, LOC390282, C11orf16, RNU6-1147P, DENR, ENSG00000213104, MIR6807, MOXD2P, ZNF358, AASDH, ENSG00000257624, RNU6-176P, RNU6-433P, LINC01922, SGK3, C3orf38, GOT1L1, ENSG00000267088, ENSG00000227604, SNORA14B, POLR2M, AC022784.3, USP10, RAD1, SNORA80E,
NAPSA, AC061975.1, ENSG00000256557, LCE3A, ENSG00000279117, ENSG00000260000, ENSG00000277479, ZNF888, OFD1P17, UBE2L3, TBX4, HAUS6P1, FAM114A2, LINC01356, CIRSR, RN7SL1, SMIM14-DT, CDHR3, SNX6, ENSG00000255972, HEYL, AC007036.3, NDUFA10, ENSG00000242001, LINC01436,
TCERG1, PREPL, MIR486-1, HLA-DQA1, ATP7B, ENSG00000237606, ENSG00000279579, IPO11, AK3P3, ENSG00000228589, ENSG00000259826, CCDC63, ENSG00000283549, IGLV2-8, MIR4743, DYNLT4, DYDC2, IGDCC3, CIAO2B, DYNC1LI1, PNN, TEAD1, GSDMA, PRIMPOL, GPBP1,
GALNT12, ENSG00000256128, ABCC9, ENSG00000252690, ENSG00000239793, ENSG00000236514, SIGLEC10, SNORA1B, CAPZA2, TEN1, RABGAP1, ENSG00000215223, TXLNA, HPSE, ENSG00000259984, TP53TG1, LANCL2, ITPR1-DT, DOK2, ENSG00000216906, RNU1-6P, SNORD49A, ADD3-AS1, LINC00682, DGKH,
GJC1, CNOT6L, CPNE3, RWDD1, ZBTB11-AS1, ZNF385A, SCN5A, TRPC6P7, ENSG00000234219, PHACTR2, PIK3R1, PPT2-EGFL8, BBS12, ABAT, ENSG00000243974, SASH1, RPL7AP74, TMEM87B, DGLUCY, AL513327.3, ENSG00000232229, SNORA9B, AVEN, HPRT1, LINC02002,
MARCHF7, ENSG00000258513, ENSG00000105793, ENSG00000214973, TFE3, AC087235.2, CYP2AB1P, LINC01276, AC137590.1, NDUFC1, AC006042.1, APOBEC3H, ENSG00000231525, ENSG00000254308, ENSG00000251483, VCF1, DFFA, TMEM161B-DT, ENSG00000258440, AC005383.1, ERCC1, EMC1, UBQLN1-AS1, HOXA11, RPS13P8,
TXNDC15, PPM1H, RETREG3, ATP23, ENSG00000132204, RN7SL745P, MRPS22, ENSG00000237317, CATSPERB, CX3CL1, CCDC13-AS1, DBNDD1, VARS1, ENSG00000226977, H3P13, ENSG00000251288, TPT1P5, PIH1D2, RNU7-111P, STRBP, CDC42EP5, ENSG00000213483, GAPDHP53, ATP2C1, BFAR,
AL137076.1, ADI1, UQCRC2, AP4M1, KCMF1, ZNF816-ZNF321P, TRMT2A, ZNF282, GTF2H2C, ENSG00000228953, CRB3P1, AC244517.11, KIR3DL2, AP003066.1, BRCA1, ENSG00000219491, TRA2A, R3HCC1, COQ4, AL035250.2, RAB17-DT, FAM120A, BMP8A, LINC00208, EIF2B3,
RPH3AL-AS1, PROSER1, CWF19L2, SYCN, CIART, SHISAL2B, GPR176-DT, FAM21EP, DIXDC1, ACYP1, MIR4769, NBDY, SDHD, RFTN1, STEAP4, AGBL3, HADHA, MEGF11, KRT18P64, ENSG00000227491, IGHV3-72, SOS1, VINAC1P, GART, CAP2P1,
B4GALNT3, SPOCD1, CREBRF, PAPOLG, ELOVL6, ENSG00000201010, SACS, HELLS, MOB1A, ENSG00000248019, ARHGEF10L, CBX2, CHRNA7, MAP1LC3C, RPL23AP79, RPS8, HNRNPA2B1, LINC02248, RN7SL81P, LARGE1, SOD3, NPHP3, ANKRA2, PKN2, MTRES1,
OR14A16, ENSG00000223595, ENSG00000271251, ENSG00000283220, DMAC2L, PABPC1, ENSG00000230849, SNORD56B, SPTSSB, ZNF606, AL390860.1, ITPKC, POTEF, CXCL3, ENSG00000239944, TRBV17, MTMR1, RNF145, PPP6C, ENSG00000253676, AC097372.1, SFR1, GDF2, LINC01623, PALM2,
ENSG00000261448, SLC30A3, NTMT2, ENSG00000276958, RNU7-103P, ENSG00000230953, CCL22, PRDX6, ANP32AP1, CLU, ENSG00000213997, STEAP2-AS1, EPHX3, ENSG00000214460, POP5, GINS1, CFDP1, ENKUR, METTL23, HMGN4, CAMK2N1, ZYG11B, MYB, EFNA1, ENSG00000267432,
SERPINB9, OLFM1, ACVR1, ENSG00000251435, ENSG00000260103, AC011466.3, ENSG00000266473, OR3A3, ENSG00000237797, RTF1, VIPR1, AC007570.1, HSCB, TRBV8-1, MAFK, CBL, TSPAN18, ENSG00000254593, STX5-DT, GLCE, ZFAT, ANKRD35, MARK2P13, DNAJB2, SENP1,
AC139100.1, PPP1R2, NOP16, ENSG00000227087, PCDHGA7, GAPDHP51, AC104985.1, TXNL4A, ENSG00000235282, C1orf56, ENSG00000271219, ZKSCAN7, CARHSP1-DT, ADGRB1, UBE2F, LOC124900443, ENSG00000256349, ENSG00000228829, ENSG00000231747, ENSG00000188223, IST1, GSN, ENSG00000236703, GPATCH11, MIR623,
ENSG00000279107, AC026368.1, RAB11FIP2, IDH3A, ALMS1P1, FUT9, CD83P1, TUBB, AP1S1, RNA5SP265, RPAIN, ATP13A5, AL158147.1, REEP6, POLA2, PLAT, COL4A3, LINC02139, PELP1, PMAIP1, PPP1R2C, ENTPD4, DACH1, ENSG00000279140, ACSM3,
NDUFB10P2, PTPN21, ZNF439, ENSG00000239332, ENSG00000258971, AC001226.1, LINC01809, ENSG00000230328, ADAM18, ENSG00000244142, ACTMAP, MEPCE, STAG3L5P, ZNF8-DT, ANGEL2, CAPS2, SIGLEC17P, RPL17-C18orf32, CEP164P1, GTF2I, PHF20, SRD5A2, FUCA2, EDDM3B, MIR1302-7,
AC022098.4, RN7SKP276, TMPRSS13, ERH, CALM2, PRPS1L1, SLC15A3, PHF7, CYP4A11, ABT1, ENSG00000221891, THAP9-AS1, RPL21P124, REL-DT, ENSG00000227962, PHKB, SSR1, LINC01720, EML3, FCRL3, MTND5P31, TMEM259, CPN1, ENSG00000244642, ENSG00000235266,
ENSG00000271547, AC099521.1, SCGB1D2, SRI, CYP26B1, RAB7A, GALNT9, PISD, LOC101928924, KBTBD11-AS1, FNTA, AC017053.1, ENSG00000230124, KIF23, ARHGEF2-AS2, MBOAT7, ZNF687, CFAP61, ZEB2-AS1, ENSG00000225640, MAN2B2, LOC100420707, TRIM2, SCAMP4, SAMD4A,
MARVELD2, PCDHGA8, NEK1, TXNRD1, GMDS, AC006116.9, ENSG00000233139, ENSG00000224463, TSHZ3, TDRG1, LOC100422622, INKA2, ENSG00000248660, ENSG00000250304, BTF3L4, MDGA2, IGLVI-68, ENSG00000224014, AL121655.1, MIR6797, TUBB8P4, AC108142.1, ENSG00000248955, ENSG00000231978, SNORD2,
PLEKHG3, ENSG00000273767, RPS2P57, MIR4521, RN7SL778P, ENSG00000233438, KRT18P43, ZNF595, MIR6500, ENSG00000260688, RNF149, VAMP5, USP7, EIF3B, CLK4, LINC00628, CUX2, RALA, ENSG00000237945, ARSK, AC008736.2, ENSG00000230104, RN7SL870P, PGD, ENSG00000230570,
ENSG00000278013, RNA5SP49, ENSG00000217330, FAM170B, NUP50, LMCD1, RSPRY1, TTK, LINC03063, PLPBP, ENSG00000215154, FBXO21, ZNF611, NAV2, NRDE2, BCKDHA, KRTAP6-1, HTRA1, DENND1A, AP000347.2, ENSG00000253234, SALL4P4, ENSG00000245112, AC026691.1, AC008060.2,
COL23A1, METTL14-DT, GLRA3, LINC00494, RASSF4, KRT18P41, ESPL1, LINC01849, PQBP1, NFU1, RPGRIP1L, AC015563.2, AC010531.3, ENSG00000267654, EXPH5, ZNF668, PON1, PPP4R3B, TCAIM, RNU6-170P, CMC4, RN7SL698P, AP001372.1, LINC02971, SNHG33,
ODAD2, EMC8, CCDC13, MIR3135B, RNF181, MRPS30, RANGRF, ENSG00000215353, S1PR1, VOPP1, OR7E130P, MIR6744, ENSG00000275613, FAM41C, PITRM1, NME2, CLN6, CDH9, FOLH1, SNRNP200, RNA5SP447, CYREN, ACAA1, CSTF2, YBEY,
RNU6-436P, POGZ, ENSG00000239607, SLC66A2, FBXL4, NOC3L, NIFKP2, PLEKHA8, WASHC4, CCDC183, SERTAD3, CROT, ENSG00000234502, WARS1, AP001619.2, ENSG00000273894, RN7SL605P, ENSG00000230138, JTB, CHMP2B, BUD23, ZNF252P, SPIRE1, HYOU1, BATF3,
AGO1, FAF1, LOC101060000, ENSG00000234457, LINC01641, NDUFA9, RNU6-107P, LPAR1, AC069209.1, RBPMS, RN7SKP250, CISD3, ENSG00000224987, LCT-AS1, CREB3L2, ENSG00000183586, PRDX2, DENND6A, ENSG00000229365, CTDNEP1, LARP1B, ENSG00000279474, DEF6, EFCAB14, ENSG00000273106,
AC006480.2, IGFBP6, DSP, ACOT13, UQCC2, HFE, DDX46, ENSG00000268067, IQCE, PITPNM2, SCAMP2, CNGA2, SLC7A4, SMOX, AKTIP, KRT8P28, ZNF585B, JPH3, AC007100.1, DDX10P2, MS4A8, SLC25A45, ENSG00000243352, ADSS1, SETBP1,
ABLIM3, URB1, SEC11C, UBXN7, ENSG00000159239, ZFP91P1, RAP1GDS1, ZFP82, ICMT, TMEM14C, ENSG00000267348, PROK1, ADAM19-AS1, KCNJ5-AS1, ENSG00000178636, ZNF684, ALAD, CACYBP, CUTALP, ENSG00000222974, TRIM14, FLRT2-AS1, SMC1B, SFSWAP, VPS25,
MYCT1, BAMBI, ZFP30, SLC67A2, TRBV6-7, CFAP300, RNA5SP219, ENSG00000276427, MPP2, MGAT5, ENSG00000229266, TRAFD1, SLC6A6, DAD1, AMIGO2, ENSG00000239969, RN7SL487P, MTCP1, GPR85, MAPK13, AC104113.1, LENG8, MIR3143, ZNF37A, AC114781.2,
IGLV3-16, ENSG00000225742, CDC20, CDH1, LINC00927, ENSG00000226041, ZNF268, PDCD2, AQP1, CA2, CLIP1, TRIB1, ENSG00000264860, CHFR, ENSG00000272068, AC026191.1, ATXN10, CMARR, VILL, ENSG00000260443, AC018814.1, LMO4, SOAT2, ACTG1P16, ENTREP2,
KHDRBS3, SWT1, RPS6KB1, NECTIN2, OSTCP1, FNBP1, SFXN1, TIMM8A, OIT3, AL133467.2, NEURL1, ENSG00000225415, ENSG00000224535, TMEM14B, SNHG10, KCNMB4, LINC02882, RBM23, ENSG00000267375, FCHO2, UCP3, PCDH15, PARP1P1, ENSG00000184188, PRSS35,
AL359091.5, C19orf84, PALB2, ALPP, VRK2, LOC105376944, MED26, FAM117A, MIR6867, MIR6821, ENSG00000246263, CIBAR1, ITIH4, MXRA7, NRXN1-DT, RPSAP71, MYOM1, ENSG00000271002, AC012363.1, ZNF528, ENSG00000258051, CAPN7, CSRNP1, NCEH1, ATCAY,
ACBD3, AC007342.5, APC2, RN7SL351P, SEH1L, SAA3P, TDRD10, ENSG00000230889, SHE, UGP2, RNU6-984P, KCNH3, POLR3GL, ENSG00000237517, ENSG00000176700, ZNF581, AC113139.1, DTX2, ASXL2, SLC44A4, SPMIP9, ENSG00000279422, ANXA6, KAT2B, NIPBL,
SOCS5P5, VPS26A, AC007378.1, GIT2, ENSG00000236156, CAMK1, AL157938.2, HAGH, TSEN2, ENSG00000267046, ENSG00000271357, COL4A1, SPC24, RNU6-917P, SAMD13, TDRD6-AS1, H2AC10P, SNW1, DPP9, ENSG00000267144, RSRC1, ENSG00000236474, AC112484.1, RPS7P3, LOC100419668,
TEX9, VPS51P14, KCNA4, HELQ, KBTBD11, ARMCX2, FAM174C, ENSG00000259161, HAL, ENSG00000245281, AC073486.1, IGLV3-22, AC104664.1, MIR3183, CLK2, ENSG00000215871, EFCAB12, ACLY, ENSG00000196605, ZNF362, ENSG00000229256, MTM1, ENSG00000268266, ENSG00000225511, INSC,
ENSG00000241621, EIF4EBP3, AK5, IL6ST, BSCL2, ENSG00000253549, ENSG00000232875, COL28A1, ENSG00000270570, PPP1R16A, NRDC, ALPK1, ENSG00000181741, ENSG00000199420, ENSG00000258077, UBR5, CCDC146, LYST, ZBTB8A, RN7SKP232, AIDA, ENSG00000237920, ENSG00000211674, SLC24A5, ENSG00000217178,
AC100830.3, TBC1D14, RNU6-11P, NACA, KDM7A-DT, ENSG00000250316, IGHV1-3, CHEK2, LOC107984948, AL353804.1, ARHGEF33, PAGR1, AC090607.5, SALL4P1, SZT2, PSMD12P1, PRPF4, GLT8D2, AVIL, AC090957.1, ENSG00000241098, PLEKHA4, ENSG00000215349, INO80, HSD17B7,
PTPRG-AS1, ENSG00000273432, HABP2, LSP1P1, PKN1, FBN2, C1orf185, MROH1, AC004837.3, AC099524.1, SNRNP27, RNU6-943P, LINC01201, ENSG00000267120, RN7SL549P, IL38, GP2, HNF1A, RNA5SP292, MIR4716, IGKC, ELOVL2, GLI4, FRG1JP, DSC2,
LOC124904863, LOC100130268, LIN9, RN7SL417P, UTP25, FTO, C12orf76, GIPR, DPF1, NPHS1, FGD6, CCDC125, MRPL33, ATG2B, NAT9, CCHCR1, LYSMD4, RAB11A, SATB2, CDYL2, CBLL1, NSA2, LOC100133029, CFAP263, TAF15,
FAM186A, NXNL2, FAM107A, AC008121.3, SSU72P1, DDB1, LAMB4, SLC60A2-DT, SLC39A11, ENSG00000249819, AC025048.1, LOC100996696, PDXP, ENSG00000260844, RIMKLB, VWDE, MIR3124, POLR3F, EHD1, ENSG00000242992, FAM91A1, KIF3B, KIF22, PDK4, TSPAN9-IT1,
ENSG00000275001, AP000350.5, MYO1F, HSPA1B, NRARP, TRGV4, ERVW-1, IMP3, ENSG00000250344, LOC105372266, ENSG00000256566, RAC1P7, DBF4B, KRT13, DYRK1B, PDE4A, AC104472.1, ATAD2, ENSG00000227799, LNC-LBCS, MTFMT, TLE6, DNAH7, RLBP1, CD163L1,
SYNE3, ARID4B, IL23A, PCDHB1-AS1, ENSG00000266256, ENSG00000128692, SLC26A11, LINC02044, MCC, PSMD4, FEZF1, LOC158434, CDC7, PGPEP1, PTGR2, DZANK1, GABRA2, SMYD5, NT5C3AP1, BLOC1S6, WASHC2A, ENSG00000277922, ENSG00000278337, SPARC, ART5,
TOGARAM2, TNR, ZRANB2-DT, SLC39A7, AL365255.1, RAPGEF5, ENSG00000276460, HMGA1, ART3, ENSG00000219298, ENSG00000236533, AL513523.4, RN7SL771P, TAPT1, ENSG00000225585, LINC01554, DARS1-AS1, XIAPP3, GTF2F2P2, ATAD2B, FAN1, AC011474.3, GYG1P1, BANP, LOC100129949,
CYP4A43P, CHI3L2, RNU7-81P, PXN, POU3F2, IQCN, UQCR10, PCDH7, NDUFA3P6, MTERF4, MIR4642, UBE2D3, AL591623.1, RASSF3-AS1, IGLV3-7, ENSG00000256035, SLC16A7, ENSG00000250885, AL035458.2, SNORD59A, DCLK1, KCNE3, SPAAR, MAP4K1, PPIB,
LOC105373888, SEC31B, C6orf47, CCDC83, MPP7, ENSG00000255581, ENSG00000258168, H2BC7, SLC25A26, AC113133.1, ENSG00000224237, TXNRD2, DHX9, IGKV1-17, AL136181.1, AC096564.2, PRR5, ENSG00000223721, ITGB1BP1, PPP1R26, SLC2A4, FAM151B, LARP6, AL360012.1, ZMIZ1-AS1,
AL121901.1, FBXW4, GPR17, ENSG00000225447, NDUFV3, TFB2MP1, ENSG00000255519, LOC105371757, TRIM26, IGSF5, ENSG00000187988, SNORD1C, CNIH3, ENSG00000258507, TRBV6-3, ENSG00000226390, FOXP3, NTNG2, RRP8, CDC42BPA, TMEM220, ENSG00000234476, ANKFN1, COG2, ENSG00000158747,
ADAM32, AL359851.1, LINC00839, RNU6-789P, PLEKHM1, ENSG00000214593, C2orf69P1, AL590714.1, AL356218.1, TBC1D20, SPATA16, CCDC28A, ENSG00000230385, FCHSD1, LOC105377329, ENSG00000272356, WSB1, CHAF1B, RN7SL363P, NMRK2, EXTL3, ENSG00000277498, MARCHF9, ENSG00000200649, ENSG00000185641,
ENSG00000229754, ZNF599, BTBD2, SPAG5, ASPH, ANGPTL6, GPR15LG, RHOBTB2, DDX60, AC108058.1, MED28P5, ENSG00000235616, VWA5B1, GOT1, SNAI3-AS1, ENSG00000234907, ATL3, TLK1, MCCC2, ZBED11, RYR3, NPDC1, ENSG00000237398, AC246785.3, SERTAD2,
LINC02205, AC007922.3, PPP2R2A, ST6GALNAC1, SNX12, ENSG00000272619, ENSG00000188459, AC132192.1, RPS12P29, RN7SL350P, OBSCN, IWS1, AC012409.1, PNLDC1, MCRIP2, PIP5K1A, MAP4K1-AS1, TRIM43CP, CA9, ENSG00000234607, AC123595.2, ENSG00000279433, IFT122, GLO1, ENSG00000254124,
DPY19L1, PDCD2P1, ZNF619, CDCA7P2, CWF19L1, PPP4R3A, SGCB, MIR4797, CUEDC1, ENSG00000271525, LOC105374901, TRIM17, MAN2C1, USP32, RN7SL668P, RPL19P15, MIR4696, LINC01591, CALCA, NPM1P23, OR10AK1P, AC091062.1, MBD1, POU2F3-AS1, ENSG00000259512,
USF1, SLC38A4, ENSG00000281126, ZDHHC17, CFAP69, COMMD5, SOWAHD, ENSG00000280208, IFFO2, NEFL, MIR5192, AC026333.4, ENSG00000230852, AP2A2, AL136141.1, MRPL44, CAMTA2, CSF2RB, SEC23IP, TDRD5, AK2P1, ENSG00000216621, ENSG00000227671, SAT1-DT, H2AJ,
METAP1, SNORD12B, ENSG00000271404, TNIP3, LINC00485, CXXC4, RSBN1L, PLA2G15, SCN8A, USPL1, ENSG00000240667, ENSG00000237528, RNASET2, GRB7, AL391834.1, SEZ6L2, CNNM2, ORC5, LETR1, PCCB, RAPSN, VANGL1, ZNF420, AC026992.1, ENSG00000270435,
RNU6-1107P, BSNDP4, ST3GAL5, LINC02784, PLSCR1, PROCA1, THOC5, CFAP43, OXSM, PCDH9, TECPR2, RPS2P28, KLHDC8B, GSN-AS1, ENSG00000257582, KNL1, SNAP23, ENSG00000258675, RNU1-136P, ENSG00000259086, VDAC3, FMO1, SAMD11, BCRP3, LIN28B,
MAK, ENSG00000235267, PRKAB2, ENSG00000230290, SRGN, GNGT1, LARP7, AQP6, STX2, STMN3, GLE1, RNU1-134P, CLDN7, ENSG00000280115, RPL35AP4, PTGES3P4, EPN3, GLRX3, CAB39, SNORA21, ENSG00000236790, NXPE3, ENSG00000230866, ENSG00000229118, SYNPO,
SRD5A3-AS1, PKD2L2, ENSG00000234513, PGBD1, CIMIP5, ENSG00000266184, TRAPPC8, ENSG00000215447, PORCN-DT, TBC1D24, MINDY1, PRKD3, THBS3, CYYR1, FNDC1, RPS6, ENSG00000230444, MAP3K7, ENSG00000237897, ZFYVE19, ADGRG5, R3HDM2-DT, HNRNPUL1, G6PD, RN7SL665P,
ENSG00000260664, DLGAP5, WFDC12, LOC100996437, HSPE1-MOB4, EEF1E1, EXOC6, NRCAM, ENSG00000267321, STARD8, PPFIA4, MIR6081, USE1, ENSG00000235319, LINC00620, ADARB1, ASNS, AC127024.2, ENSG00000245958, RNF185, C11orf96, KRABD1, ENSG00000267332, HMGB2, IRX5,
XRCC1, SCAND1, DIP2A, PLSCR4, CNFN, RNF220, GABRR2, TIMM17A, CMKLR2, CAPZA1P3, RNF34, MRPL27, LHPP, FAM156A, PTPN12, MOV10, EIF3J, DNAJC19P2, CETN3-AS1, LINC02777, ANXA9, NXT2, LAMP1, LOC100420800, HMGXB3,
AC087752.4, ENSG00000234169, SLC25A18, HES4, ENSG00000275419, CBX5, LINC02532, DARS2, NTRK1, CDKN2C, RPLP0P12, HSPE1, TLCD4, ENSG00000279425, C12orf42, ENSG00000248503, RGL2, CFAP57, NBPF1, ENSG00000229511, ENSG00000259781, MIR615, AC127522.1, ENSG00000238166, ENSG00000237259,
ENSG00000226186, ENSG00000231991, TMX2, EPHX1, MIR206, GSKIP, RNY4P27, AC092687.1, RNU6-1095P, GTF2A2, DPP8, THUMPD2, MYL7, ENSG00000228709, RNA5SP528, ATOH1, RPL21P96, PSG11, ALOXE3, CASC3, ADCY3, TCAF1, RPL6P4, SAGE1, AL645608.7,
LINC00877, CCM2L, SLF2, ASB5, KLHL7, SLC7A6, SMAD1, VTN, ATP6V0A2, CDK15, SLC25A23, JAZF1, SIPA1L2, RIC8B, MRPS16, RNU6-242P, CDK1, RPL34P8, TMEM266, ENSG00000226342, MTX2, ESR2, IGLV9-49, RNF39, VDAC1,
WDR19, AL596247.1, ANKLE2, ENSG00000224157, LOC105375342, ENSG00000233010, ENSG00000230273, ENSG00000272617, ARFGEF1, CDNF, GNPNAT1, PFN4, EIF2B1, ENSG00000274903, TMEM230, LOC100422529, ENSG00000218868, BBOF1, MRPS15P1, SIM1, ENSG00000279363, LOC124902013, RPL23AP23, TRAPPC2B, RPS2P15,
EPCIP-AS1, LOC124900243, PLEKHH2, ENSG00000281039, SPINK2, HSH2D, FAM219B, MAPKAP1, TPRG1, MAD2L1BP, ENSG00000180385, ENSG00000231513, ENSG00000258469, ASAH1, CENPN, H4C4, CLEC1A, PC, ST3GAL4, FBXW11, ZDHHC20P2, PXT1, ZNF311, COLCA1, HLA-DMB,
RPL34P23, ENOSF1, NFE2L1, LIN7C, ENSG00000133961, ENSG00000260357, TEP1, RN7SL812P, TEDC2-AS1, OASL, CTAGE12P, LPP-AS2, ARHGAP1, FKBP3, RPS2P33, ARF5, TOMM20P3, B4GALT3, GORAB-AS1, TUBGCP5, NPAT, SNORD116-5, OTUB2, LINC00945, ENSG00000264340,
GPAT4, SPOP, PKIG, NRL, TEX26, TMTC4, RNVU1-7, ENSG00000231381, LRRC42, SMLR1, BRINP1, AC009292.2, ETFA, LEPR, LINC00339, ENSG00000108442, GNRHR2, AL138762.1, LINC02791, AP003096.1, EVA1B, RNA5SP190, ENSG00000254244, ENSG00000234927, AKR1B1,
ADCY6, ZNF808, CFAP97, PLEKHA5, ENSG00000169075, TRGV1, BMS1P4, AAMP, LINC01925, ENSG00000233529, TCF19, LOC124904890, ENSG00000239978, PDK2, SNORA2C, AP000944.1, FAM8A1, PURG, LINC01682, ENSG00000237054, TPRKB, RBBP8, ALLC, RAG2, BOD1L1,
ZNF234, PAK1IP1, IL10RA, SLC22A8, AC018695.6, ENSG00000224324, LINC03082, EHMT1, DNAJC4, ITIH5, TCAM1P, AC015818.8, CCNB2, ENSG00000264116, PPA2, LOC124900227, ENSG00000271397, AIFM1, AL162595.2, RGS12, LINC01104, EDEM3, ZNF106, AL139081.1, VENTXP1,
GOLIM4, DHX58, LIMK2, GOLGA6A, PPP1R14C, GXYLT1P7, PFKFB3-AS1, ENSG00000271377, TRAIP, UBXN7-AS1, ENSG00000251348, AL138900.2, SLC48A1, MYO6, WDR46, EFCAB14-AS1, SUPT20H, ENSG00000230154, MTTP, DNAJC27, ENSG00000227054, ENSG00000263370, SEC23A, DGKG, SVIP,
AC015911.9, TDRKH, ENSG00000273154, ENSG00000258072, ENSG00000250600, MTND4LP7, HMGCR, RN7SL337P, TMEM177, LINC01503, CILP, ENSG00000205534, SMIM9, ENSG00000242293, CCDC136, HMX3, DYNC1I2, ADAM15, CYLD, ENSG00000162840, KRT19P3, PTK2B, MYO1B-AS1, FKBP4, KCNG3,
LOC100422287, FAM76B, GNAI3, GFY, ENSG00000258402, CHD9, SIRT3, RAB40AL, ENSG00000272524, CFAP298-TCP10L, ENSG00000217746, PARD6G-AS1, RAB5B, ENSG00000226477, SACM1L, FKBP15, RIPPLY2, AC104316.2, ENSG00000279689, RPL32, MIR6735, FHIP1B, ENSG00000244381, S100A2, ENSG00000242097,
ENSG00000271576, LOC100418885, IGSF11, SLC35A5, ENSG00000227436, TRIM6-TRIM34, ARAP3, GNB5, ABCB10, TMPRSS4, MAPK6, ENSG00000257389, AL157371.1, XPO1, ENSG00000275666, ENSG00000237329, BCL2L12, CFAP53, ENSG00000279014, CELF3, ERGIC3, MRPS25, RN7SL594P, ZNF280D, PPP1R3A,
KEL, ENSG00000232407, AC007405.3, EFCAB8, ENSG00000186448, NGRNP4, PCLAF, CTAGE16P, KLC4, ING2-DT, ENSG00000282034, ENSG00000267084, ZNF407-AS1, AL928921.1, CBFA2T2, RAB30-DT, PWWP3B, NFS1, TTC39C, ECEL1P2, CDCA4, ASPSCR1, RPL21P18, PPP4R3B-DT, ENSG00000236182,
ENSG00000255018, MSX1, AC016027.2, DRAM1, RNY4P25, CLEC18C, PYGL, SERPINE1, SLC35A1, COA4, TCF24, KLHDC10, ENSG00000156273, OPTN, PDSS2, LOC124900202, TMEM131, FBXO10, ENSG00000263551, ENSG00000226745, TMEM26, TEX19, OSTM1, ST13P4, ZNF48,
NACA2, LCN15, RNU6-1333P, DHX36, ENSG00000242687, MIR573, EIF4ENIF1, AC023051.1, ZSWIM5, FBXO32, OR7E36P, KRT18P52, FANCL, LOC124904687, ENSG00000274864, TNS4, ENSG00000272170, TACR1, ENSG00000234961, ANXA2R, ENSG00000236603, TAL1, IQSEC1, AC074029.3, TTYH3

Factor: WT1 (WT1 transcription factor)
